Disease: multiple sclerosis
Species: Rattus norvegicus
Database: Rat Genome Database disease ontology annotations
Description: A demyelinating disease that involves damage to the fatty myelin sheaths around the axons of the brain and spinal cord resulting in demyelination and scarring.
Identifier: DOID:2377
Synonyms: acute fulminating multiple sclerosis; disseminated sclerosis; generalized multiple sclerosis; insular sclerosis; MS; MS (Multiple Sclerosis)
Parent terms: is a Demyelinating Autoimmune Diseases, CNS
Child terms with annotated genes: primary progressive multiple sclerosis (11); relapsing-remitting multiple sclerosis (25); Opticospinal Multiple Sclerosis (1)
Evidence codes: ISO sequence orthology; ISS sequence or structural similarity

Genes annotated directly (167):
- A2m: ISO PMID:11498265
- Acan: ISO PMID:11764092
- Ache: ISO PMID:2953866
- Adipoq: ISO PMID:20714168
- Ager: susceptibility, ISO PMID:21511691
- Agt: ISO PMID:17715340
- Aim2: ISO from CTD PMID:31068361
- Apoa1: ISO PMID:20350318
- Apoc2 (apolipoprotein C2): ISO PMID:10335523
- Apoe: ISO from CTD PMID:15048896; ISO from GAD PMID:15118671
- Atp1a3: ISO from ClinVar PMID:25741868
- B4galt5: ISO PMID:25216636
- B4galt6: ISO PMID:25216636
- Bche: ISO from CTD PMID:20122907
- Bcl2l2: ISO PMID:24270187
- Bdnf: onset, ISO PMID:20656764
- Cacna1b (calcium voltage-gated channel subunit alpha1 B): ISO PMID:11353727
- Casp1: ISO from CTD PMID:25458313
- Cav1: ISO PMID:19828204
- Cblb: ISO from CTD PMID:20453840
- Ccl1: ISO PMID:19865101
- Ccl12: ISO PMID:19865101
- Ccl2: ISO PMID:19865101
- Ccl20: ISO from CTD PMID:31068361
- Ccl5: ISO PMID:11091283
- Ccl7: ISO PMID:12127674; ISO PMID:9655469
- Ccr3: ISO PMID:21427490
- Ccr5: ISO PMID:12111306; ISO PMID:12451219
- Cd24: ISO PMID:14657362
- Cd28: ISO PMID:14975605
- Cd40: ISO from CTD PMID:19525955 | susceptibility, ISO PMID:20190274; ISO PMID:20634952
- Cd44: ISO from CTD PMID:31068361
- Cd46: ISO PMID:21177319
- Cd6 (Cd6 molecule): ISO from CTD PMID:19525953
- Cd86: susceptibility, ISO PMID:26531698
- Cd96: ISO from CTD PMID:31068361
- Cdk17: ISO from CTD PMID:31068361
- Ciita (class II, major histocompatibility complex, transactivator): ISO PMID:21653641 | susceptibility, ISO PMID:15821736
- Cldn11 (claudin 11): ISO from CTD PMID:25911099
- Clec16a: ISO from CTD PMID:18946483; ISO PMID:21653641
- Cmah: ISO from CTD PMID:31068361
- Cmpk2: ISO PMID:20136355
- Cnp: ISO PMID:18676363; ISO PMID:19473295
- Cnr1 (cannabinoid receptor 1): ISO from CTD PMID:12876144
- Cntf: onset, ISO PMID:11890844
- Col1a1: ISO PMID:20456365
- Cst3: ISO PMID:12589965; ISO PMID:17086443
- Ctla4: ISO PMID:10082437; ISO PMID:19740340
- Ctsb: ISO PMID:11134381; ISO PMID:17086443
- Ctsh: ISO PMID:17086443
- Ctsl: ISO PMID:17086443
- Cyp27b1: ISO from ClinVar PMID:20926527
- Dst: ISO from ClinVar PMID:25741868
- Dusp28: ISO from CTD PMID:31068361
- Edn1: ISO PMID:12646761
- Ern1: ISO from CTD PMID:30661753
- Fas (Fas cell surface death receptor): ISO PMID:8879222 | susceptibility, ISO PMID:12098516
- Faslg: ISO PMID:11438180; ISO from CTD PMID:31068361
- Fcgr3a: disease progression, ISO PMID:18155780
- Gabra3: ISO PMID:9561979
- Gc: ISO PMID:18807170; ISO PMID:19324981; ISO from CTD PMID:25590278 | susceptibility, ISO PMID:12137326
- Gli1: ISO PMID:18991353
- Grm8: ISO PMID:15589052
- Grn (granulin precursor): ISO PMID:21613335
- Gstm1: disease progression, ISO PMID:10680782 | onset, ISO PMID:23932298 | susceptibility, ISO PMID:17437619
- Gstm3: disease progression, ISO PMID:10680782
- Gstm5: disease progression, ISO PMID:10680782
- Gstp1: disease progression, ISO PMID:10680782
- Gstt1: ISO PMID:23932298
- H6pd: ISO PMID:19935835
- Hdac1: ISO PMID:20037577
- Hsp90ab1: ISO PMID:14688203
- Hspa8: ISO PMID:16303141
- Icam1: ISO from CTD PMID:20175758
- Ifnb1 (interferon beta 1): ISO from CTD PMID:10520943 | treatment, ISO PMID:15389896
- Ifng: ISO from CTD PMID:23517930 | susceptibility, ISO PMID:9818947
- Igf2: ISO PMID:10417663
- Il10: ISO from CTD PMID:23517930
- Il12a: ISO from CTD PMID:24076602
- Il13: ISO PMID:22031307 | severity, ISO PMID:21677024
- Il17a (interleukin 17A): ISO PMID:21455110; ISO from CTD PMID:23517930
- Il1b: ISO from CTD PMID:15210533 | severity, ISO PMID:10025794
- Il1rn: ISO from CTD PMID:25458313
- Il21r (interleukin 21 receptor): ISO PMID:20072140; ISO PMID:21281812
- Il23r: ISO PMID:18368064
- Il2ra: ISO from CTD PMID:17660530; ISO PMID:19125193
- Il4: onset, ISO PMID:9184650
- Il4r: ISO PMID:14712310
- Il6: ISO PMID:24155968 | severity, ISO PMID:23202972 | treatment, ISO PMID:26285213
- Il7: ISO from CTD PMID:17660816
- Il7r: ISO from CTD PMID:17660530
- Irf5: ISO PMID:25392335 | susceptibility, ISO PMID:20861862
- Irf8: ISO from CTD PMID:19525953
- Jag1: ISO PMID:16934875 | disease progression, ISO PMID:20805994
- Jarid2: ISO from CTD PMID:31068361
- Kcnj10: ISO from CTD PMID:24070676
- Kif1b: ISO from CTD PMID:18997785 | susceptibility, ISO PMID:18997785
- Kif5a: susceptibility, ISO PMID:20508602
- Klhl6: ISO from CTD PMID:31068361
- Klk6: ISO PMID:11802715
- Lrch1: ISS from MouseDO
- Lrrc8c (leucine rich repeat containing 8 VRAC subunit C): ISO from CTD PMID:31068361
- Mag (myelin-associated glycoprotein): ISO PMID:2419505
- Mbp: ISO PMID:1691612
- Mcam: ISO from CTD PMID:23595028
- Mmp12: susceptibility, ISO PMID:19628284
- Mmp9: ISO PMID:20471697; ISO PMID:23401127 | susceptibility, ISO PMID:19628284
- Mog: ISO PMID:17142321
- Mphosph9: susceptibility, ISO PMID:19879194
- mt-Atp6: ISO PMID:17619138; ISO PMID:18708297
- mt-Atp8: ISO PMID:17619138
- mt-Nd1: ISO PMID:18566918
- mt-Nd2: ISO PMID:18708297
- Nabp1: ISO from CTD PMID:31068361
- Ndufs2: ISO PMID:18682780
- Nectin2: ISO from CTD PMID:16738668 | severity, ISO PMID:16738668
- Nedd9: ISO from CTD PMID:31068361
- Nefh: severity, ISO PMID:16764346
- Nefl: ISO PMID:33317883 | disease progression, ISO PMID:31383792
- Ngfr: ISO PMID:11829348
- Nlrp3: ISO from CTD PMID:25458313
- Nono (non-POU domain containing, octamer-binding): ISO PMID:29100048
- Notch4: ISO PMID:21654846
- Nr1h3: ISO from ClinVar PMID:27253448
- P2rx7: ISO from CTD PMID:17728465
- Phactr2: ISO PMID:20546594
- Pla2g7: ISO PMID:22246459
- Plec: ISO from ClinVar PMID:28492532
- Pnmt: ISO PMID:11958827
- Polg (DNA polymerase gamma, catalytic subunit): ISO PMID:20837861
- Pomc: ISO from CTD PMID:2843795
- Prf1: ISO PMID:19680139; ISO PMID:20921521; ISO PMID:22001684; 1 more
- Prkn: ISO PMID:19716418
- Prnp: ISO from CTD PMID:31068361
- Psmb9 (proteasome 20S subunit beta 9): ISO PMID:20174631
- Ptprc: ISO PMID:11101853
- Rbpj: ISO from CTD PMID:25853421
- Rgma: ISO PMID:20072140
- Rhoa: ISO PMID:17983427
- Rnf19a: ISO from CTD PMID:31068361
- RT1-Ba: susceptibility, ISO PMID:21741664
- RT1-Bb: ISO from CTD | susceptibility, ISO from OMIM; ISO PMID:20463743; ISO PMID:21741664; 1 more
- RT1-Da: ISO PMID:10527398; ISO from CTD PMID:17660530; ISO PMID:19834503
- RT1-Db1: ISO from ClinVar PMID:25741868; ISO from CTD PMID:25911099 | onset, ISO PMID:20580995 | susceptibility, ISO from OMIM; ISO PMID:20207784; ISO PMID:21440682; 2 more
- RT1-Hb-ps1: ISO from CTD PMID:17956852 | susceptibility, ISO PMID:32560041
- Sele: ISO from CTD PMID:20175758
- Sh2d2a: ISO PMID:11528519 | susceptibility, ISO PMID:18554728
- Shh: ISO PMID:18991353
- Slc11a1: ISO from CTD PMID:16597321; ISO PMID:18973068
- Sox2: ISO PMID:26290228
- Spp1 (secreted phosphoprotein 1): ISO PMID:11721059; ISO PMID:15885319
- Stat4: ISO from CTD PMID:24076602
- Sys1: ISO from CTD PMID:31068361
- Tap2: ISO PMID:7928442 | susceptibility, ISO PMID:7759306
- Tlr4: ISO PMID:18644848
- Tnf: ISO PMID:8887999; ISS from MouseDO | disease progression, ISO PMID:8964914
- Tnfaip3: ISO from CTD PMID:24076602
- Tnfrsf1a: ISO from ClinVar PMID:11443543; ISO from CTD PMID:19525953; ISO PMID:22801493 | susceptibility, ISO from OMIM
- Tnfsf14: ISO from CTD PMID:24076602
- Tnfsf9 (TNF superfamily member 9): ISO PMID:16970683
- Traf1: ISO from CTD PMID:31068361
- Tyk2: ISO from CTD PMID:19525955
- Vcam1: ISO from CTD PMID:20175758
- Vdr: ISO from GAD PMID:15118671; ISO from CTD PMID:25853421; ISO PMID:26540116 | susceptibility, ISO PMID:21664963; ISO PMID:25685788
- Vhl: ISO from CTD PMID:31068361
- Xbp1: ISO from CTD PMID:30661753
- Zfp267: ISO from CTD PMID:31068361

Genes annotated directly: ISO from ClinVar (4):
Lama5, Lamb1, Pdcd1, Rnf217

Shown not to apply (15):
- Cfh (complement factor H): no association, ISO PMID:21618592
- Ciita : no association, ISO PMID:16426246
- Ctla4 : no association, ISO PMID:17942509
- Fcgr2a (Fc gamma receptor 2A): no association, ISO PMID:12864991
- Gc : no association, ISO PMID:12044990
- Gstt1 : no association, ISO PMID:10680782
- Il23r : no association, ISO PMID:24547735
- Kif1b : no association, ISO PMID:20502484
- Mmp9 : no association, ISO PMID:10713364
- Nectin2 : no association, ISO PMID:17376543
- Ptpn22 (protein tyrosine phosphatase, non-receptor type 22): no association, ISO PMID:15934099
- Slc11a1 : no association, ISO PMID:15584484
- Tap2 : no association, ISO PMID:7797617
- Tnf : no association, ISO PMID:9270614
- Vdr : no association, ISO PMID:27049563

Further genes annotated to more specific terms (21):
Nod2, Mmp19, Ctss, Igfbp3, Serpine1, Cd80, Timp1, S100b, Ackr3, Adamts14, Aqp4, Klc1, Cspg4, Chia, Apoa4, Nog, Havcr1, Cd36, Chit1, Chi3l1, Cd274
